# PMC4963401-fgene-07-00133.nxml--DUB ZUP1

Organism: Homo sapiens
Source: Enrichr library Rummagene transcription factors
Set type: gene sets mined from supplementary tables of open-access papers
Resource: https://rummagene.com/

Genes (15):
USP9X, USP7, OTUB1, OTUD5, USP24, USP28, USP8, USP29, USP20, USP10, USP11, UCHL5, USP5, USP4, USP1

Study: PMC4963401
